GO term: response to bacterium
Species: Canis lupus familiaris
Database: Gene Ontology annotations
Description: Any process that results in a change in state or activity of a cell or an organism (in terms of movement, secretion, enzyme production, gene expression, etc.) as a result of a stimulus from a bacterium.
Identifier: GO:0009617
Synonyms: response to bacteria
Parent terms: is a response to other organism
Child terms with annotated genes: response to molecule of bacterial origin (124); response to symbiotic bacterium (1); detection of bacterium (5); defense response to bacterium (184); response to Gram-positive bacterium (2)
Aspect: biological process
Evidence codes: IBA biological aspect of ancestor; IEA electronic annotation

Genes annotated directly: involved in, IBA (4):
- A0A8I3MJ53
- A0A8I3MYZ0
- TRAV24
- TRAV34

Genes annotated directly: involved in, IBA; IEA (4):
A0A8I3MG59, A0A8I3MJB7, C2, CFB

Genes annotated directly: involved in, IEA (9):
- MIR95 (microRNA mir-95)
- NLRP6 (NLR family pyrin domain containing 6)
- RAB29 (RAB29, member RAS oncogene family)
- MIR545 (microRNA mir-545)
- VIL1 (villin 1)
- MIR421 (microRNA mir-421)
- SLC11A1 (solute carrier family 11 member 1)
- FUCA2 (alpha-L-fucosidase 2)
- CAV1 (caveolin 1)

Further genes annotated to more specific terms (284):
A0A8I3N4P7, A0A8I3N5L4, A0A8I3N9D9, A0A8I3NEP4, A0A8I3NGE8, A0A8I3NRC4, A0A8I3NV88, A0A8I3NWA6, A0A8I3NXX5, A0A8I3P2N6, A0A8I3P2V1, A0A8I3P4D6, A0A8I3P7P1, A0A8I3PE15, A0A8I3PJN5, A0A8I3PQV6, A0A8I3PS44, A0A8I3PWM3, A0A8I3Q0X8, A0A8I3RYT8, A0A8I3RZU6, A0A8I3S021, A0A8I3S210, A0A8I3S2K6, A0A8I3S3K3,
A0A8I3S610, A0A8I3S628, A0A8I3S934, A0A8I3S9K4, ABCA1, ACOD1, ADGRB1, AHR, AKAP8, AKIRIN2, ANKRD1, ANKRD17, ANXA3, AP3B1, AQP1, BCL10, BPI, BPIFA1, BPIFC, C4BPB, CACTIN, CAMP, CASP4, CASP7, CBD103,
CBD131, CCL28, CCR5, CCR7, CD14, CD180, CD200, CD274, CD36, CD6, CD80, CD86, CEBPB, CHGA, CITED1, COLEC12, CST11, CTR9, CTSG, CX3CR1, CXCL10, CXCL13, CXCL8, CYP27B1, DAB2IP,
DAO, DEFB1, DEFB105A, DEFB109B, DEFB110, DEFB112, DEFB113, DEFB114, DEFB116, DEFB118, DEFB119, DEFB121, DEFB122, DEFB123, DEFB124, DEFB125, DEFB128, DEFB132, DEFB135, DEFB136, DEFB4A, DHX15, DROSHA, E2F1, EPX,
F2, FAU, FCER1G, FCER2, FER, FGB, FGR, FPR2, FZD5, GALP, GBP1, GFI1, GNLY, GPR15LG, GSDMA, GSDMC, GSDMD, GSK3A, GSK3B, H2BC15, H2BC21, H2BC26, H2BC3, H9GWQ9, HAMP,
HAVCR2, HMGB2, IGHM, IKBKG, IL10, IL12A, IL12B, IL17F, IL18, IL1A, IL1B, IL23A, IL23R, IL33, IL36B, IL36G, IL36RN, IL38, IL7R, INAVA, IRAK1, IRAK2, ISG15, JAK2, JCHAIN,
LALBA, LBP, LCN2, LEAP2, LOC102151692, LOC102157181, LOC106557449, LOC119877130, LOC119877882, LOC119879418, LOC119881359, LOC475395, LOC477072, LOC480492, LOC487083, LPO, LTF, LY96, LYG1, LYG2, LYPD8, LYZF2, MALT1, MAPKAPK2, MAPKAPK3,
MAVS, MIR224, MIR342, MIR433, MMP8, MPO, MYD88, NFKB1, NFKBIB, NFKBIL1, NFKBIZ, NOCT, NOD1, NOD2, NOS1, NOS2, NOS3, NQO1, NR1D1, NR1H4, NR4A1, NUGGC, OAS1, OAS2, OAS3,
OPTN, OTUD5, P01874, P81709, PAF1, PALM3, PCYOX1L, PDCD1LG2, PDCD4, PELI1, PGLYRP1, PGLYRP2, PI3, PLA2G1B, PLAA, PLCG2, PLSCR3, PLSCR4, PPBP, PPM1E, PRKCD, PRKD1, PXDN, PXDNL, PYCARD,
RAB14, RAB1A, RARA, RARRES2, RASGRP4, RELA, RIPK2, RNASE12, RNASE13, RNASE4, RNASE9, RNF31, ROMO1, RPS6KA3, S100A14, S100A9, SBNO2, SELENOS, SERPINE1, SHPK, SLC15A2, SLC30A1, SLC9A9, SLPI, SMAD6,
SNCA, SPI1, SPN, SSC5D, STAB1, STAB2, SYK, TAB2, TFEB, TLR1, TLR2, TLR4, TLR9, TNF, TNFRSF11A, TNFRSF14, TNFRSF1B, TNIP1, TNIP2, TNIP3, TRAF6, TREM1, TRIB1, TRIM41, UMOD,
WFDC10A, WFDC13, WFDC2, WFDC3, WFDC5, WNT5A, XBP1, ZFP36, ZNFX1
